# N-acylmannosamine kinase activity (GO:0009384)

Organism: Mus musculus
Source: miEAA, GO Annotations indirect mature

microRNAs (2):
- mmu-miR-15a-5p
- mmu-miR-26a-5p
